Organism: Rattus norvegicus
Source: Gene Ontology annotations
Aspect: molecular function
Evidence codes: IDA direct assay; TAS traceable author statement

Genes annotated directly (2):
- Arrb1 (arrestin, beta 1): enables, IDA PMID:17513300
- Avp: enables, TAS PMID:11882591

GO term: V2 vasopressin receptor binding
Binding to a V2 vasopressin receptor.
Identifier: GO:0031896
Parent terms: is a vasopressin receptor binding
